annular pancreas
Rattus norvegicus, Rat Genome Database disease ontology annotations

A pancreas disease characterized by autosomal dominant inheritance of the annular pancreas (head of the pancreas forming a ring around the second portion of the duodenum) and duodenal stenosis.

Identifier: DOID:0060850
Parent terms: is a pancreas disease
Evidence codes: ISS sequence or structural similarity

Genes annotated directly (2):
- Ihh (Indian hedgehog signaling molecule): ISS from MouseDO
- Gdf1 (growth differentiation factor 1): ISS from MouseDO
